Organism: Homo sapiens
Source: Human Phenotype Ontology gene annotations

Genes with this phenotype in their diseases (2):
- GAMT (guanidinoacetate N-methyltransferase): guanidinoacetate methyltransferase deficiency (OMIM:612736)
- GATM (glycine amidinotransferase): L-Arginine:glycine amidinotransferase deficiency (ORPHA:35704, frequent); AGAT deficiency (OMIM:612718)

Phenotype: Decreased urinary creatine level
The amount of creatine in the urine, normalized for urine concentration, is below the lower limit of normal.
Identifier: HP:6000748
Parent terms: is a Abnormal urinary organic compound level
